Organism: Mus musculus
Source: miEAA, GO Annotations indirect mature

microRNAs (13):
- mmu-let-7b-5p
- mmu-miR-149-5p
- mmu-miR-15a-5p
- mmu-miR-181a-5p
- mmu-miR-181b-5p
- mmu-miR-181c-5p
- mmu-miR-181d-5p
- mmu-miR-19b-3p
- mmu-miR-24-3p
- mmu-miR-301b-3p
- mmu-miR-30e-5p
- mmu-miR-384-3p
- mmu-miR-664-3p

microRNA set: regulation of calcium ion-dependent exocytosis of neurotransmitter (GO:1903233)
